Organism: Mus musculus
Source: Enrichr library miRTarBase 2017
Set type: experimentally supported targets of a microRNA
Resource: http://mirtarbase.mbc.nctu.edu.tw/

Genes (80):
- Lrrn4cl (LRRN4 C-terminal like)
- Zfp462 (zinc finger protein 462)
- Cd63 (CD63 antigen)
- Ston2 (stonin 2)
- Sgms2 (sphingomyelin synthase 2)
- Mmachc (methylmalonic aciduria cblC type, with homocystinuria)
- Polr1b (polymerase (RNA) I polypeptide B)
- Rfx3 (regulatory factor X, 3 (influences HLA class II expression))
- Ankub1 (ankyrin repeat and ubiquitin domain containing 1)
- Foxf2 (forkhead box F2)
- Epha7 (Eph receptor A7)
- Plet1 (placenta expressed transcript 1)
- ZNF648
- Mdga2 (MAM domain containing glycosylphosphatidylinositol anchor 2)
- Atp2b1 (ATPase, Ca++ transporting, plasma membrane 1)
- Zfp488 (zinc finger protein 488)
- Mbnl1 (muscleblind like splicing regulator 1)
- Foxo1 (forkhead box O1)
- Bpnt1 (3'(2'), 5'-bisphosphate nucleotidase 1)
- Pex19 (peroxisomal biogenesis factor 19)
- Kansl2 (KAT8 regulatory NSL complex subunit 2)
- Nr2c1 (nuclear receptor subfamily 2, group C, member 1)
- Rbm47 (RNA binding motif protein 47)
- Ttyh1 (tweety family member 1)
- Decr1 (2,4-dienoyl CoA reductase 1, mitochondrial)
- H2bc11 (H2B clustered histone 11)
- Sc5d (sterol-C5-desaturase)
- C16ORF87
- Dpy19l2 (dpy-19 like 2)
- SLC35E2B
- Ccdc127 (coiled-coil domain containing 127)
- Zfp92 (zinc finger protein 92)
- Lmtk2 (lemur tyrosine kinase 2)
- TP63
- Il17re (interleukin 17 receptor E)
- Nab1 (Ngfi-A binding protein 1)
- Cdc27 (cell division cycle 27)
- Lars2 (leucyl-tRNA synthetase, mitochondrial)
- C16ORF70
- Timmdc1 (translocase of inner mitochondrial membrane domain containing 1)
- Cxadr (coxsackie virus and adenovirus receptor)
- Slc7a5 (solute carrier family 7 (cationic amino acid transporter, y+ system), member 5)
- Gprc5b (G protein-coupled receptor, family C, group 5, member B)
- Rps23 (ribosomal protein S23)
- Six4 (sine oculis-related homeobox 4)
- Auts2 (autism susceptibility candidate 2)
- Epha4 (Eph receptor A4)
- Cd70 (CD70 antigen)
- Riok3 (RIO kinase 3)
- Pax3 (paired box 3)
- Spry4 (sprouty RTK signaling antagonist 4)
- Wdr70 (WD repeat domain 70)
- Or5ap2 (olfactory receptor family 5 subfamily AP member 2)
- Slc22a3 (solute carrier family 22 (organic cation transporter), member 3)
- Pafah1b2 (platelet-activating factor acetylhydrolase, isoform 1b, subunit 2)
- Poglut3 (protein O-glucosyltransferase 3)
- Rbm11 (RNA binding motif protein 11)
- Aqp7 (aquaporin 7)
- Senp5 (SUMO/sentrin specific peptidase 5)
- Ptges3 (prostaglandin E synthase 3)
- Tm9sf4 (transmembrane 9 superfamily member 4)
- Mrpl40 (mitochondrial ribosomal protein L40)
- Wipf2 (WAS/WASL interacting protein family, member 2)
- Cldn1 (claudin 1)
- Elovl6 (ELOVL fatty acid elongase 6)
- Mrtfb (myocardin related transcription factor B)
- Ppm1k (protein phosphatase 1K (PP2C domain containing))
- Clvs2 (clavesin 2)
- Oma1 (OMA1 zinc metallopeptidase)
- Cpeb3 (cytoplasmic polyadenylation element binding protein 3)
- Osbp2 (oxysterol binding protein 2)
- Mzt1 (mitotic spindle organizing protein 1)
- Tbc1d24 (TBC1 domain family, member 24)
- Txlnb (taxilin beta)
- Ddx6 (DEAD-box helicase 6)
- Gng2 (guanine nucleotide binding protein (G protein), gamma 2)
- Nucks1 (nuclear casein kinase and cyclin-dependent kinase substrate 1)
- Gnaq (guanine nucleotide binding protein, alpha q polypeptide)
- Cep97 (centrosomal protein 97)
- Slc26a5 (solute carrier family 26, member 5)

Gene list: mmu-miR-694
